Organism: Caenorhabditis elegans
Source: Alliance of Genome Resources curated wild-type expression

Genes expressed here (2):
- ceh-2 (Homeobox protein ceh-2): (Nematoda Life Stage, immunohistochemistry) PMID:12810585; (Nematoda Life Stage, in situ reporter) PMID:12810585
- dgn-1 (Dystroglycan 1): (Nematoda Life Stage, in situ reporter) PMID:16611689

Structure: e2DL
Pharyngeal epithelial cells
Identifier: WBbt:0004554
Parent terms: is a e2
